GTEx eQTL 2025
Organism: Homo sapiens
Source: Harmonizome
Significance values for all gene-SNP pairs testing likelihood that SNP affects gene expression

NCAPG, SH2D6 (chr2_85418422_A_C_b38; SNP on Chromosome 2 (Genotype Tissue Expression, rs62162752))
TRERF1 (chr6_42364079_A_G_b38; SNP on Chromosome 6 (Genotype Tissue Expression, rs623763))
TRIM66 (chr11_8681647_ATGC_A_b38; SNP on Chromosome 11 (Genotype Tissue Expression, rs35179986))
HIBCH (chr2_190280548_G_A_b38; SNP on Chromosome 2 (Genotype Tissue Expression, rs1876877))
PTN (chr7_137331565_A_C_b38; SNP on Chromosome 7 (Genotype Tissue Expression, rs1431091))
ACOX1 (chr17_75972075_T_C_b38; SNP on Chromosome 17 (Genotype Tissue Expression, rs7217719))
PDLIM5 (chr4_94658215_T_C_b38; SNP on Chromosome 4 (Genotype Tissue Expression, rs4699316))
SPDYE17 (chr7_77048305_A_G_b38; SNP on Chromosome 7 (Genotype Tissue Expression, rs77402518))
PNMA8A (chr19_46472263_C_T_b38; SNP on Chromosome 19 (Genotype Tissue Expression, rs8107747))
SCGN (chr6_25649868_C_T_b38; SNP on Chromosome 6 (Genotype Tissue Expression, rs976958))
SMPD2 (chr6_109690255_T_C_b38; SNP on Chromosome 6 (Genotype Tissue Expression, rs12192268))
CFAP95 (chr9_69820797_C_G_b38; SNP on Chromosome 9 (Genotype Tissue Expression, rs17439752))
BTBD9 (chr6_38181763_G_A_b38; SNP on Chromosome 6 (Genotype Tissue Expression, rs4314486))
F2RL1 (chr5_76811138_T_C_b38; SNP on Chromosome 5 (Genotype Tissue Expression, rs6453250))
AMPH (chr7_38472217_C_T_b38; SNP on Chromosome 7 (Genotype Tissue Expression, rs78672931))
DENND3 (chr8_141128400_T_C_b38; SNP on Chromosome 8 (Genotype Tissue Expression, rs7015022))
ARHGAP27 (chr17_45462071_C_G_b38; SNP on Chromosome 17 (Genotype Tissue Expression, rs1971631))
PSPH (chr7_55744211_A_G_b38; SNP on Chromosome 7 (Genotype Tissue Expression, rs10229715))
ITM2C (chr7_98293539_C_T_b38; SNP on Chromosome 7 (Genotype Tissue Expression, rs12728))
PHF11 (chr13_49526253_T_C_b38; SNP on Chromosome 13 (Genotype Tissue Expression, rs7323493))
HABP4 (chr9_96458113_A_G_b38; SNP on Chromosome 9 (Genotype Tissue Expression, rs3802441))
COL11A2 (chr6_33181375_C_G_b38; SNP on Chromosome 6 (Genotype Tissue Expression, rs2855416))
CYBRD1 (chr2_171555498_C_G_b38; SNP on Chromosome 2 (Genotype Tissue Expression, rs1047255))
DNAJA3 (chr16_4426088_T_C_b38; SNP on Chromosome 16 (Genotype Tissue Expression, rs1139652))
OR4M2B (chr15_22115247_T_C_b38; SNP on Chromosome 15 (Genotype Tissue Expression, rs7497625))
LRRC37A3 (chr17_45841247_T_C_b38; SNP on Chromosome 17 (Genotype Tissue Expression, rs56971664))
ENPEP (chr4_110505185_T_C_b38; SNP on Chromosome 4 (Genotype Tissue Expression, rs11731078))
SPOCK2 (chr10_72073597_C_T_b38; SNP on Chromosome 10 (Genotype Tissue Expression, rs748035))
GAPT (chr5_58495484_T_G_b38; SNP on Chromosome 5 (Genotype Tissue Expression, rs1389308))
COL19A1 (chr6_69843708_T_C_b38; SNP on Chromosome 6 (Genotype Tissue Expression, rs2502585))
